GO term: calcium ion import
Species: Canis lupus familiaris
Database: Gene Ontology annotations
Description: The directed movement of calcium ions into a cell or organelle.
Identifier: GO:0070509
Synonyms: calcium ion uptake
Parent terms: is a calcium ion transport
Child terms with annotated genes: calcium ion import across plasma membrane (24)
Aspect: biological process
Evidence codes: IBA biological aspect of ancestor; IEA electronic annotation

Genes annotated directly (2):
- CACNA1I (calcium voltage-gated channel subunit alpha1 I): involved in, IBA
- CACNA1B (calcium voltage-gated channel subunit alpha1 B): involved in, IBA

Genes annotated directly: involved in, IEA (9):
TRPV4 CACNA1D CACNB2 SLC8A1 CACNA1G MICU1 SLC24A2 SLC24A5 TRPC4

Further genes annotated to more specific terms (17):
- TRPM1 (transient receptor potential cation channel subfamily M member 1)
- SLC8A3 (solute carrier family 8 member A3)
- NALF2 (NALCN channel auxiliary factor 2)
- TRPV6 (transient receptor potential cation channel subfamily V member 6)
- TRPV2 (transient receptor potential cation channel subfamily V member 2)
- CACNA1H (calcium voltage-gated channel subunit alpha1 H)
- SLC8A2 (solute carrier family 8 member A2)
- CACNA1F (calcium voltage-gated channel subunit alpha1 F)
- CACNA1C (calcium voltage-gated channel subunit alpha1 C)
- CACNA1E (calcium voltage-gated channel subunit alpha1 E)
- CACNA1A (calcium voltage-gated channel subunit alpha1 A)
- TRPV5 (transient receptor potential cation channel subfamily V member 5)
- TRPV1 (transient receptor potential cation channel subfamily V member 1)
- NALF1 (NALCN channel auxiliary factor 1)
- TRPV3 (transient receptor potential cation channel subfamily V member 3)
- CACNA1S (calcium voltage-gated channel subunit alpha1 S)
- SLC24A4 (solute carrier family 24 member 4)
